Relations of Homo sapiens POLR2M in MSigDB transcription factor motif sets, through Pathway Commons

POLR2M has its expression controlled by ELK1; LEF1; SP1; STAT1; STAT5B.